peri-centrosomal recycling endosome
Gallus gallus, Gene Ontology annotations

A recycling endosome that is organized around the microtubule organizing center, close to the nucleus. This is the main recycling endosome of most cells. It receives input from the Golgi as well as recycled molecules from early endosomes.

Identifier: GO:0098832
Parent terms: is a recycling endosome
Aspect: cellular component
Evidence codes: IEA electronic annotation

Genes annotated directly (1):
- ADAMTS9 (ADAM metallopeptidase with thrombospondin type 1 motif 9): located in, IEA
